Gene list: GOBP_REGULATION_OF_CHOLESTEROL_STORAGE
Species: Mus musculus
Database: MSigDB 2026.2.Mm, GO biological process
Description: regulation of cholesterol storage
Exact source: GO:0010885

Members (17):
Apob Cd36 Ces1a Ces1e Ces1f Ces1g Ehd1 Lpl Msr1 Nr1h2 Nr1h3 Ppara Pparg Scarb1 Srebf2 Trem2 Ttc39b
